axonemal microtubule depolymerization
Gallus gallus, Gene Ontology annotations

The removal of tubulin heterodimers from one or both ends of an axonemal microtubule. An axonemal microtubule is a microtubule in the axoneme of a cilium or flagellum; an axoneme contains nine modified doublet microtubules surrounding a pair of single microtubules.

Identifier: GO:0060404
Parent terms: is a cytoplasmic microtubule depolymerization; is a cilium disassembly
Aspect: biological process
Evidence codes: IEA electronic annotation

Genes annotated directly (1):
- KIF19 (kinesin family member 19): involved in, IEA
